Gjc3
Mus musculus, miEAA, miRTarBase mature

microRNAs (20):
mmu-miR-10a-5p, mmu-miR-10b-5p, mmu-miR-153-3p, mmu-miR-1843a-5p, mmu-miR-186-5p, mmu-miR-28a-5p, mmu-miR-290a-5p, mmu-miR-292a-5p, mmu-miR-3058-5p, mmu-miR-3076-5p, mmu-miR-3109-3p, mmu-miR-324-5p, mmu-miR-339-5p, mmu-miR-448-3p, mmu-miR-5128, mmu-miR-669i, mmu-miR-669j, mmu-miR-706, mmu-miR-708-5p, mmu-miR-9-5p
